# ZNF226 (zinc finger protein 226)

Organism: Homo sapiens
Source: ChEA3 tissue library, adipose
Content: genes co-expressed with the factor in samples of this tissue

Co-expressed genes (300):
DNM1P46, ITGA2B, HOXD8, RPL6P27, WDR59, SUDS3, TTC13, KCTD6, CEP295, DNAAF10, SNHG33, TXNDC16, RAG1, MED23, BLOC1S5, ZNF14, CATSPERH, PPBP, MROH8, TMC1, ZNF432, TRAPPC8, MITD1, SPATA31C1, ZNG1B,
TOX4P1, NXF3, RP11-288G3.3, MOV10L1, ENPP7P9, RP11-608O8.2, SHLD2P2, ABHD17AP4, GLRX3P2, RP5-837J1.1, AC012512.1, WFDC11, R3HCC1L, CTC-329H14.1, RP11-134E15.2, OTOGL, C8orf44, CALM2P2, ZNF202, RSU1P1, KRT8P15, RP11-889L3.1, CTR9, RP11-490H24.5, CTSV,
UBE2HP1, POLB, LSM5, TCAP, NLRP12, RBBP4P1, GTF2H5, TSSK6, ZNF234, SP6, ACTR5, TAF11, GCNT2, BCS1L, ESYT3, DNAJB5P1, PAQR5, METTL2B, FAM229B, ZCCHC4, MANSC1, CGAS, GRK4, ZNF585A, CDKN2AIP,
RANBP10, AC004980.7, TMEM216, RP11-411B6.6, C2orf42, CLK3, RP11-212P7.1, ZSCAN21, PARP11, BRD7, RWDD2A, EPHA1, ZKSCAN4, ZNF85, SERINC4, RP11-124D2.7, BHLHE22, PDZK1IP1, UBE2Q2P16, SRRD, CSTL1, DUSP28, RP11-468E2.2, SERPINE3, LUZP2,
HMGN5, TRPC1, VENTXP4, ZNF77, ZNF391, COQ7, ING1, RPL7AP64, CST7, KB-67B5.12, KCNIP4, RINT1, AL353662.1, RPL3P8, EEF1AKMT1, PARP4P2, NSUN6, NAPB, GAPDHP33, RP11-832N8.1, GAPDHP2, RAC1P2, UTS2, C10orf95, EIF3LP2,
FTLP3, ZNF653, ZSCAN12P1, RP11-196I18.3, SNRNP35, IL12RB1, BSN, RP11-804M7.1, ASGR1, ALDH8A1, RAB29, RALGPS1, UIMC1, PTPRT, GPALPP1, FGF9, SELENOK, RP11-110J1.2, BTBD10, SIGLEC7, GLIPR1L2, NPIPA7, TESK2, TMEM130, ZNF438,
MUTYH, C18orf32, ZNF689, ZNF518B, OTUD3, L3MBTL3, RP11-69H7.2, ZNF548, FRMPD1, BCL2L11, RNF8, HOXA1, WDR35, STAMBP, SLC35D4, GBA1LP, TINF2, ZNF551, TRIP4, STXBP3, CCDC146, SLC33A1, FAM86B3P, L3MBTL4, ADRA2B,
SPAG17, CTU2, ZC2HC1A, SYT2, DGLUCY, DPH3, ANKRD42, HSPBAP1, CIRSR, NEU3, RPA3, PEX11B, PIGB, CAPN7, GTF2B, CEP57L1, CLBA1, MACO1, ZNF324, ARHGAP18, AMIGO1, NUDCD2, TRAPPC2, PLAG1, CFAP68,
FZD3, ZNF28, FAM86EP, COPS5, PM20D2, RP11-111M22.2, PDCL3, KLC3, INTS6L, COPS2, GALNT11, MAGEH1, SUV39H2, ANP32A, FAM220A, MTND5P11, SUPT16HP1, ARSK, C17orf107, NT5C3A, CTD-3092A11.1, TMC2, ZNF845, FAM204A, TERF1,
FAM199X, NMRK1, SPP2, IFT22, SEC11A, DDI2, TLR4, ANKAR, DNAJB6, KCTD7, SPDYE6, EXOC6, SETP5, GPATCH3, SOS2, ZNF813, TLR3, HEMGN, PHAF1, KLHL27, AIMP1, ZNF829, UTP3, SPART, PLA2G4E,
PHKB, GID4, ACTR8, SLC9B2, NDC80, PCDH19, GPN2, SMIM10L1, UTP14A, POC1B, MITF, SIRPB2, FKBP9P1, C2orf68, LAT, ZC3H7A, TBC1D20, RPL19P14, ATP7A, DNTTIP2, DGCR5, TBC1D31, SESN1, CPOX, CHRNB2,
CENPI, DNAJC18, TRAPPC6B, TNFAIP8, PRPF38A, DCAF10, TSPAN6, ZNF740, NDUFC2-KCTD14, CMAS, CCN3, CDC5L, EPC2, DERL2, DOCK5, CD300A, CHD7, ZNF277, H2AC25, TTC4, SYF2, ZNF248, MIEF2, CTBS, YOD1
